convincingly
Homo sapiens, Harmonizome dataset GeneRIF Biological Term Annotations

Set type: biological term
Association: gene-biological term associations from literature-supported statements describing functions of genes
Measurement: association by literature curation

Genes (13):
- AGT (angiotensinogen)
- FCGR3B (Fc gamma receptor IIIb)
- KRAS (KRas proto-oncogene, GTPase)
- KLC1 (kinesin light chain 1)
- CYP11B2 (cytochrome P450 family 11 subfamily B member 2)
- TGFB1 (transforming growth factor beta 1)
- SERPINA10 (serpin family A member 10)
- IRF3 (interferon regulatory factor 3)
- REN (renin)
- ERBB2 (erb-b2 receptor tyrosine kinase 2)
- IL1A (interleukin 1 alpha)
- EGFR (epidermal growth factor receptor)
- HOMEZ (homeobox and leucine zipper encoding)
